Bilateral ptosis
Homo sapiens, Human Phenotype Ontology gene annotations

Identifier: HP:0001488
Synonyms: Drooping of both upper eyelids
Parent terms: is a Ptosis
Child terms with annotated genes: Congenital bilateral ptosis (1)

Genes with this phenotype in their diseases (74):
- ABCC8 (ATP binding cassette subfamily C member 8): DEND syndrome (ORPHA:79134, occasional); Isolated permanent neonatal diabetes mellitus (ORPHA:99885, frequent)
- ACBD5 (acyl-CoA binding domain containing 5): retinal dystrophy with leukodystrophy (OMIM:618863, 1/1)
- ADNP (activity dependent neuroprotector homeobox): Helsmoortel-Van der Aa syndrome (ORPHA:404448, occasional); ADNP-related multiple congenital anomalies - intellectual disability - autism spectrum disorder (OMIM:615873, 1/10)
- AEBP1 (AE binding protein 1): Ehlers-Danlos syndrome, classic-like, 2 (OMIM:618000, 1/3); Classical-like Ehlers-Danlos syndrome type 2 (ORPHA:536532, occasional)
- ATP6V1B2 (ATPase H+ transporting V1 subunit B2): DOORS syndrome (ORPHA:79500, occasional)
- ATXN7L3 (ataxin 7 like 3): Harel-Tora neurodevelopmental syndrome (OMIM:621377, 1/3)
- AUTS2 (activator of transcription and developmental regulator AUTS2): Autism spectrum disorder due to AUTS2 deficiency (ORPHA:352490, frequent)
- CDC42BPB (CDC42 binding protein kinase beta): Chilton-Okur-Chung neurodevelopmental syndrome (OMIM:619841, 1/14)
- CERT1 (ceramide transporter 1): intellectual disability, autosomal dominant 34 (OMIM:616351, 1/3)
- CHRNG (cholinergic receptor nicotinic gamma subunit): autosomal recessive multiple pterygium syndrome (OMIM:265000, 1/3)
- CLCN3 (Cl-/H+ antiporter 3): neurodevelopmental disorder with hypotonia and brain abnormalities (OMIM:619512, 1/9)
- COL13A1 (collagen type XIII alpha 1 chain): Synaptic congenital myasthenic syndrome (ORPHA:98915, frequent)
- COL2A1 (collagen type II alpha 1 chain): Kniest dysplasia (ORPHA:485, occasional)
- COLQ (collagen like tail subunit of asymmetric acetylcholinesterase): Synaptic congenital myasthenic syndrome (ORPHA:98915, frequent)
- CRELD1 (CRELD disulfide isomerase 1): Jeffries-Lakhani neurodevelopmental syndrome (OMIM:620771, 1/18)
- DBH (dopamine beta-hydroxylase): Dopamine beta-hydroxylase deficiency (ORPHA:230, very frequent)
- DGUOK (deoxyguanosine kinase): Adult-onset multiple mitochondrial DNA deletion syndrome due to DGUOK deficiency (ORPHA:329314, frequent)
- DNM1L (dynamin 1L): DNM1L-related encephalopathy due to mitochondrial and peroxisomal fission defect (ORPHA:330050, occasional); encephalopathy, lethal, due to defective mitochondrial peroxisomal fission 1 (OMIM:614388, 1/1)
- DST (dystonin): lethal congenital contracture syndrome 12 (OMIM:621511, 1/1)
- FLNA (filamin A): FLNA-related X-linked myxomatous valvular dysplasia (ORPHA:555877, very rare)
- GCK (glucokinase): Isolated permanent neonatal diabetes mellitus (ORPHA:99885, frequent)
- GSN (gelsolin): AGel amyloidosis (ORPHA:85448, very frequent)
- GUK1 (guanylate kinase 1): mitochondrial DNA depletion syndrome-21 (OMIM:621071, 1/1)
- IDUA (alpha-L-iduronidase): Hurler syndrome (OMIM:607014, 1/1)
- INS (insulin): Isolated permanent neonatal diabetes mellitus (ORPHA:99885, frequent)
- ISCU (iron-sulfur cluster assembly enzyme): hereditary myopathy with lactic acidosis due to ISCU deficiency (OMIM:255125, 1/1)
- JPH1 (junctophilin 1): congenital myopathy 25 (OMIM:620964, 1/1)
- KCNH1 (potassium voltage-gated channel subfamily H member 1): Temple-Baraitser syndrome (ORPHA:420561, frequent)
- KCNJ11 (potassium inwardly rectifying channel subfamily J member 11): DEND syndrome (ORPHA:79134, occasional); Isolated permanent neonatal diabetes mellitus (ORPHA:99885, frequent); diabetes mellitus, permanent neonatal 2 (OMIM:618856, 3/13)
- KDM1A (lysine demethylase 1A): Palatal anomalies-widely spaced teeth-facial dysmorphism-developmental delay syndrome (ORPHA:477993, occasional)
- KDM6A (lysine demethylase 6A): Kabuki syndrome 1 (OMIM:147920, 1/1)
- KIF21A (kinesin family member 21A): congenital fibrosis of extraocular muscles type 1 (OMIM:135700)
- KMT2D (lysine methyltransferase 2D): Kabuki syndrome 1 (OMIM:147920, 1/1)
- LAMB2 (laminin subunit beta 2): Synaptic congenital myasthenic syndrome (ORPHA:98915, frequent)
- LRP12 (LDL receptor related protein 12): oculopharyngodistal myopathy 1 (OMIM:164310, 1/1)
- LRRC7 (leucine rich repeat containing 7): autosomal dominant intellectual developmental disorder 77 (OMIM:621415, 2/18)
- MAF (MAF bZIP transcription factor): Aymé-Gripp syndrome (ORPHA:1272, frequent)
- NAA10 (N-alpha-acetyltransferase 10, NatA catalytic subunit): Ogden syndrome (OMIM:300855, 1/8)
- NARS2 (asparaginyl-tRNA synthetase 2, mitochondrial): DEND syndrome (ORPHA:79134, occasional)
- NGLY1 (N-glycanase 1): Alacrimia-choreoathetosis-liver dysfunction syndrome (ORPHA:404454, very rare)
- NHEJ1 (non-homologous end joining factor 1): Cernunnos-XLF deficiency (OMIM:611291, 1/1)
- NOTCH3 (notch receptor 3): autosomal recessive cerebral arteriopathy with subcortical infarcts and leukoencephalopathy 1 (OMIM:621295, 2/11)
- NOVA2 (NOVA alternative splicing regulator 2): neurodevelopmental disorder with or without autistic features and/or structural brain abnormalities (OMIM:618859, 1/6)
- NRAS (NRAS proto-oncogene, GTPase): Noonan syndrome 6 (OMIM:613224, 2/2)
- ODC1 (ornithine decarboxylase 1): Global developmental delay-alopecia-macrocephaly-facial dysmorphism-structural brain anomalies syndrome (ORPHA:544488, frequent)
- OPA1 (OPA1 mitochondrial dynamin like GTPase): Autosomal dominant optic atrophy plus syndrome (ORPHA:1215, frequent)
- PACS1 (phosphofurin acidic cluster sorting protein 1): Schuurs-Hoeijmakers syndrome (ORPHA:329224, frequent)
- PAH (phenylalanine hydroxylase): Maternal phenylketonuria syndrome (ORPHA:2209, very rare)
- PAX6 (paired box 6): aniridia 1 (OMIM:106210, 1/1)
- PDX1 (pancreatic and duodenal homeobox 1): Isolated permanent neonatal diabetes mellitus (ORPHA:99885, frequent)
- PDZD8 (PDZ domain containing 8): intellectual developmental disorder with autism and dysmorphic facies (OMIM:620021, 1/4)
- PHOX2A (paired like homeobox 2A): fibrosis of extraocular muscles, congenital, 2 (OMIM:602078)
- PIGA (phosphatidylinositol glycan anchor biosynthesis class A): multiple congenital anomalies-hypotonia-seizures syndrome 2 (OMIM:300868, 1/1)
- PLEC (plectin): Plectin-related limb-girdle muscular dystrophy R17 (ORPHA:254361, occasional)
- POLG (DNA polymerase gamma, catalytic subunit): progressive external ophthalmoplegia with mitochondrial DNA deletions, autosomal recessive 1 (OMIM:258450, 2/2)
- POLRMT (RNA polymerase mitochondrial): combined oxidative phosphorylation deficiency 55 (OMIM:619743, 2/8)
- PPP2R5C (protein phosphatase 2 regulatory subunit B'gamma): Houge-Janssens syndrome 4 (OMIM:621185, 1/24)
- RAD21 (RAD21 cohesin complex component): Cornelia de Lange syndrome 4 (OMIM:614701, 1/2); Mungan syndrome (OMIM:611376, 1/3)
- RNASEH1 (ribonuclease H1): Adult-onset chronic progressive external ophthalmoplegia with mitochondrial myopathy (ORPHA:329336, frequent); progressive external ophthalmoplegia with mitochondrial DNA deletions, autosomal recessive 2 (OMIM:616479, 1/4)
- RRM2B (ribonucleotide reductase regulatory TP53 inducible subunit M2B): Adult-onset chronic progressive external ophthalmoplegia with mitochondrial myopathy (ORPHA:329336, frequent)
- RYR1 (ryanodine receptor 1): King Denborough syndrome (OMIM:619542, 1/1)
- SCN4A (sodium voltage-gated channel alpha subunit 4): congenital myasthenic syndrome 16 (OMIM:614198, 1/1); congenital myopathy 22A, classic (OMIM:620351, 1/1)
- SOS1 (SOS Ras/Rac guanine nucleotide exchange factor 1): Noonan syndrome 4 (OMIM:610733, 1/1)
- SPECC1L (sperm antigen with calponin homology and coiled-coil domains 1 like): Teebi hypertelorism syndrome 1 (OMIM:145420, 1/2)
- STAC3 (SH3 and cysteine rich domain 3): Native American myopathy (ORPHA:168572, frequent)
- STAT3 (signal transducer and activator of transcription 3): Isolated permanent neonatal diabetes mellitus (ORPHA:99885, frequent)
- TBC1D24 (TBC1 domain family member 24): DOORS syndrome (ORPHA:79500, occasional)
- TUBA1A (tubulin alpha 1a): Tubulinopathy-associated dysgyria (ORPHA:467166, occasional)
- TUBB2B (tubulin beta 2B class IIb): Tubulinopathy-associated dysgyria (ORPHA:467166, occasional)
- TUBB3 (tubulin beta 3 class III): Tubulinopathy-associated dysgyria (ORPHA:467166, occasional); Cortical dysgenesis with pontocerebellar hypoplasia due to TUBB3 mutation (ORPHA:300570, frequent)
- TWIST1 (twist family bHLH transcription factor 1): Robinow-Sorauf syndrome (OMIM:180750, 2/2)
- TYMS (thymidylate synthetase): digenic dyskeratosis congenita (OMIM:620040, 1/10)
- WT1 (WT1 transcription factor): aniridia 1 (OMIM:106210, 1/1)
- ZNF407 (zinc finger protein 407): short stature, impaired intellectual development, microcephaly, hypotonia, and ocular anomalies (OMIM:619557, 2/2)

Further genes annotated to more specific terms (1):
- IGF1 (insulin like growth factor 1)
